positive regulation of transmembrane receptor protein serine/threonine kinase signaling pathway
Homo sapiens, Harmonizome dataset GO Biological Process Annotations 2025

Any process that increases the rate, frequency, or extent of the series of molecular signals generated as a consequence of a transmembrane receptor serine/threonine kinase binding to its physiological ligand. (Gene Ontology, GO_0090100)

Link: http://amigo.geneontology.org/amigo/term/GO:0090100
Set type: biological process
Association: gene-biological process associations from curated gene annotations
Measurement: association by literature curation

Genes (85):
ACVR1, ACVR1B, ACVR2A, ACVR2B, ACVRL1, ADISSP, AMH, ARK2C, ATOH8, BMP10, BMP2, BMP4, BMP5, BMP6, BMP7, BMPER, BMPR1A, BMPR2, CDH5, CDKN1C, CDKN2B, CITED1, CITED2, CRB2, CREBBP,
CSNK2B, DAB2, ELAPOR2, ENG, EP300, FBXL15, FLCN, FOXD1, GDF11, GDF2, GDF5, GDF6, GDF7, GIPC1, HES5, HFE, HIPK2, HSP90AB1, ING3, INHBA, JAK2, KCP, KIAA0319, LRG1, MEN1,
NGLY1, NODAL, NOTCH1, NUMA1, NUP93, PPP3CA, PSG9, RBPJ, RNF111, SCUBE3, SDCBP, SH2B1, SLC2A10, SMAD2, SMAD3, SMAD4, SNW1, SOX11, STK11, SULF1, TBX20, TGFB1, TGFB1I1, TGFB2, TGFB3,
TGFBR1, TGFBR2, TGFBR3, THBS1, TSC22D1, TTK, TWSG1, UBE2O, ZEB2, ZNF423
